Organism: Xenopus tropicalis
Source: Alliance of Genome Resources disease annotations
Evidence codes: IEA electronic annotation

Associated genes (12):
- gyg1 (glycogenin 1): implicated via orthology, IEA based on GYG1 (Hsa)
- pfkm (phosphofructokinase, muscle): implicated via orthology, IEA based on PFK2 (Sce)
- pfkp (phosphofructokinase, platelet): implicated via orthology, IEA based on PFK1 (Sce)
- phka1 (phosphorylase kinase, alpha 1 (muscle)): implicated via orthology, IEA based on PHKA1 (Hsa)
- phka2l (phosphorylase b kinase regulatory subunit alpha, skeletal muscle isoform-like): implicated via orthology, IEA based on PHKA1 (Hsa)
- phkg2 (phosphorylase kinase, gamma 2 (testis)): implicated via orthology, IEA based on PHKG2 (Hsa), Phkg2 (Rno)
- prkag2 (protein kinase, AMP-activated, gamma 2 non-catalytic subunit): implicated via orthology, IEA based on PRKAG2 (Hsa)
- pygb (''pygb''glycogen phosphorylase B): implicated via orthology, IEA based on pygl-1 (Cel)
- pygl (phosphorylase, glycogen, liver): implicated via orthology, IEA based on PYGL (Hsa), pygl-1 (Cel)
- pygm (phosphorylase, glycogen, muscle): implicated via orthology, IEA based on pygl-1 (Cel)
- rbck1 (RanBP-type and C3HC4-type zinc finger containing 1): implicated via orthology, IEA based on RBCK1 (Hsa)
- slc2a2 (solute carrier family 2 member 2): implicated via orthology, IEA based on SLC2A2 (Hsa)

Further genes annotated to more specific terms (17):
phkb slc37a4 gys1 g6pc1.2 g6pc1.3 gaa agl hif1a lamp2 pgam2 aldoa g6pc1 eno3 gbe1 ldha pgm5 prkag3

Disease: glycogen storage disease
A glycogen metabolism disorder that has material basis in enzymes deficiencies necessary in the processing of glycogen synthesis or breakdown within muscles, liver, and other cell types.
Identifier: DOID:2747
Synonyms: glycogenoses; glycogenosis; glycogen storage diseases
Parent terms: is a glycogen metabolism disorder
Child terms with annotated genes: Danon disease (1); glycogen storage disease XV (1); glycogen storage disease IX (4); muscle glycogen storage disease (1); glycogen storage disease X (1); glycogen storage disease XI (1); glycogen storage disease XII (1); glycogen storage disease XIII (1); congenital disorder of glycosylation It (1); glycogen storage disease I (4); lethal congenital glycogen storage disease of heart (2); glycogen storage disease VII (2); glycogen storage disease V (2); glycogen storage disease III (1); glycogen storage disease IV (1); glycogen storage disease II (1); glycogen storage disease VI (1)
